Neural cells, Claustrum
Pogona vitticeps, singleCellBase

Subtypes: Glutamatergic neurons
Papers: A claustrum in reptiles and its role in slow-wave sleep
Tissue: Claustrum

Markers, PMID 32051589 (1):
Slc17a6
